gga-miR-1584
Gallus gallus, miRDB v6.0

Method: targets predicted by MirTarget, scored from 50 to 100; a score above 80 is most likely real

Predicted targets, score 80 to 90 (7):
BYSL DCLK2 FAM78B GNG13 KPNA6 SLC25A14 TFAP2C

Transcript models since retired from RefSeq, score 80 or more (1):
XM_015278211
